# KRT3

Organism: Homo sapiens
Source: Harmonizome dataset Pathway Commons Protein-Protein Interactions
Set type: interacting protein
Association: protein-protein associations from low-throughput or high-throughput protein-protein interaction data
Measurement: association by data aggregation

keratin 3, type II. The protein encoded by this gene is a member of the keratin gene family. The type II cytokeratins consist of basic or neutral proteins which are arranged in pairs of heterotypic keratin chains coexpressed during differentiation of simple and stratified epithelial tissues. This type II cytokeratin is specifically expressed in the corneal epithelium with family member KRT12 and mutations in these genes have been associated with Meesmann's Corneal Dystrophy. The type II cytokeratins are clustered in a region of chromosome 12q12-q13. [provided by RefSeq, Jul 2008] (NCBI Entrez Gene Database, 3850)

Genes (637):
HSD17B4, NIPSNAP2, NSMAF, HNRNPH1, HSPA5, RBBP6, SRRT, EIF2AK2, EPRS1, S100A16, CBR3, LETM2, ANKFY1, PSMB3, RPS18, PSMA2, NOM1, C18orf32, FTSJ3, HNRNPR, TF, LSM2, NCBP1, PFN1, HSPD1,
RAE1, RPL30, TAGLN2, HSPE1, PRDX6, CTSA, EEF1A2, HNRNPF, RPS19, MUS81, KBTBD6, DSP, RPL10A, PLOD1, MYH9, POLR2A, PPP3CB, RPL18, SYNCRIP, CTPS1, CUL1, GABARAP, ACTB, XRCC5, RPN1,
SRSF10, HSP90B1, RAB15, RPS13, DDX20, CKB, TMC1, KRT16, LDHA, SRSF4, RPL5, GSN, DDX21, SRSF2, SNRPD3, KRT75, NXF1, SHC1, HNRNPK, SLX4IP, BCL2L2-PABPN1, LRRC15, KRT71, ALDH2, BUB3,
CALML5, PRMT5, RPS17, RPL31, KRT13, INPPL1, DSG1, KRT2, ELAVL1, COXFA4, UBA5, AGO1, DHX9, PEBP1, NUCLEOLIN, IGKV1-5, RPL34, ATG16L1, TUBA1C, PWP1, PRDX4, SEC24C, UBC, WDR62, SLX1B,
ENO2, YAE1, HYOU1, KRT77, HNRNPA2B1, HSPA4L, KHSRP, RPL21, CRKL, KRT76, SMN2, TIA1, PDIA6, EME1, PSMB2, EEF1A1, SMARCC1, RPL22, SEC23B, HNRNPM, PRDX1, STRAP, PRKCI, CHTOP, FTO,
DAP3, RPS6, DDX24, ALDH3A2, PTBP1, SRSF3, MCM3, ARF1, H1-10, AAK1, DNAJC10, THOC6, RPL3, HNRNPA1, ATP5F1A, MIF, TUBA4A, GSTP1, ALDOC, SMARCC2, SERPINB2, TRIM21, G3BP2, GUCY2F, UNC80,
KARS1, NUDT1, GAPDH, CDC5L, VTN, GPC6, GFAP, PPP2R1A, CAPZB, RBM14, YBX1, RAB33B, KRT33B, KRT24, SNRNP27, CCT2, TENM3, RPL23A, SSBP1, SQSTM1, RPL28, EWSR1, PLS3, DLD, DSC2,
HSD17B10, KEAP1, LGALS3BP, IGF2BP1, PRDX2, XRN2, HADHB, IMPDH2, IGHG2, TUBB, EIF5A, RCN2, HSPA9, NAP1L4, EPS15, KRT35, FAM91A1, ATP6V1G2, LANCL1, RBM34, PAIP2, CRK, XRCC6, SMC1A, RAB11FIP5,
AAMP, SRSF11, COPS5, MYBBP1A, ANK2, PUF60, IPO5, ATP5F1C, RPLP1, GYS1, TMEM160, EIF5A2, SEC23A, RBMXL2, ACAT1, PLEC, PHGDH, CFL1, U2AF1, SDHB, C1QBP, KRT17, SRSF7, PIP, SFN,
HP1BP3, DNAJA1, H2BC13, NEK9, NIF3L1, CALM1, SLIRP, RPS20, RPL8, WDR77, NUDT21, RPL7A, NOP2, SNRPG, GTF2I, HACD3, TOP1, ENO1, RPL23, PHB1, FASN, TRIM45, SRP14, PSPC1, NACA,
PDIA3, PSMA1, TFG, LYAR, FLNA, RPLP2, VSIG8, RBBP4, DHX36, FKBP10, NUP214, DOK1, ATP5PO, FLNB, HNRNPU, SNRPF, HSPA1L, LGALS7B, RPL10, NEDD4, YWHAZ, DSG4, SNRPB, TUT4, SSR4,
NOC3L, CCT4, H2BC21, YBX3, HNRNPL, TUBB1, SLC25A5, MCM5, KRT5, RANBP2, ACTN1, RPS2, PSMD11, ATP5MG, GART, RBM28, TAF15, RPL27, PYGL, RBM39, TCP1, CANX, HSP90AA1, PRDX3, PPIA,
H2AC4, CAT, FLG2, NBR1, NAP1L1, YWHAE, PLK1, SERPINB3, PRPF19, RPTN, PSMB1, YWHAB, HSPA4, SMARCA4, RPS10, ACTA2, P4HB, PLRG1, HSPH1, ATG3, CLTCL1, BRIX1, WDR45B, SF3B4, KRT6A,
CTSD, GPI, RPS5, DUT, CARM1, FAU, KRT84, RPS16, PSMA7, PAICS, SRSF5, KRT6C, ILF2, TEX10, CALR, ARG1, NME1, SERPINH1, PRPF38B, TRIM28, JUP, GM2A, RRP1, VIM, PABPC4,
HSPA8, PPP1CC, HNRNPH2, SAMHD1, IGHM, PRPH, RPS7, PSMB5, H1-2, RPL13, AHCY, FUS, HUWE1, CAD, SLC25A13, KRT31, SUPT16H, CCT3, HADHA, TNRC6B, TGM3, KRT1, PCMT1, PRKDC, GEMIN4,
AHNAK, TIMM50, NCOA7, TBC1D2B, EPPK1, DAZAP1, SSB, SMARCB1, DCD, MOV10, AZGP1, ALDH9A1, ECH1, EXOSC3, HNRNPH3, RPL4, DDOST, CKAP4, GARS1, DPF2, SERPINB4, SLC25A3, CBL, PCBD1, ILF3,
ACOX1, PHB2, DOK7, CUL5, DDX17, SERBP1, PSME3, PSMA5, EZR, FNIP1, RPS11, UQCRC2, PCBP1, LGMN, RPL7, GTF3C3, EEF1B2, PACS1, YTHDC2, PABPC1, PLOD3, GABARAPL1, EBNA1BP2, ANXA7, STBD1,
HNRNPDL, AHSA1, RPS9, TSR2, RPS24, CLTC, KRT85, POF1B, ACADM, TMED10, QPCT, EEF1G, U2SURP, EFTUD2, BCKDHA, GABARAPL2, GEMIN6, F7, RAB1A, S100A11, RSL1D1, STIP1, CIRBP, WBP2, HNRNPA0,
WDR5, SFPQ, DLST, PURA, U2AF2, RTCB, PDCD6, RPL24, RAN, PSMC3, ALB, G3BP1, RPS14, DDB1, APOBEC3B, NPM1, EEF2, RPL6, KYAT3, ZNF638, PRRC2C, CCT6A, HSPA7, CYP4Z2P, CYP2C8,
PKP1, CCT7, PSMA4, RTRAF, KRT82, S100A8, RPS3, MARS1, LARP1, PPP2CA, RFC1, LUC7L2, KRT4, RPL13A, PAGR1, TRA2A, RPL19, AMPD1, AGL, ERCC4, HSP90AB1, TXN, MPP2, AGO2, ITGAV,
RCC2, HSP90AA2P, RO60, RCBTB1, SEC24A, PABPN1, ANXA1, ALYREF, PRMT1, SF3B3, GRWD1, HPRT1, SRSF1, UBA52, LIN7A, HNRNPUL1, HSPA1B, PSMA3, TTBK2, TARDBP, RBM4B, DLAT, RPS15A, SPTBN1, RPS23,
SNRPD2, CUL3, RPS25, DYNC1LI1, PKM, ANXA2, IRGQ, AP2M1, KRT9, DHX30, RUVBL2, NUP210, IGF2BP3, PRPF6, EIF4A1, CCT8, DDX3X, SERPINB13, FLCN, KRT10, TUBB4B, NUP88, SPTAN1, HSPB1, DNAJB1,
RPL14, DGAT2L7P, TRAP1, GTPBP4, H4C6, DHX15, NFKB1, PGAM2, KRT80, ERCC1, SNRPC, HNRNPC, SNRNP200, AIFM1, MYH11, ANXA4, PRPF39, CSTA, CDSN, TSLIG3A, TUFM, POLR2E, SNRPA, KRT14, DDX1,
RPLP0, EXOSC9, SDHA, KRT6B, STRBP, CPSF6, SNRPE, HNRNPD, SEC24B, VDAC2, CSTB, RDX, MTPN, MCCC2, ATP5F1B, RAB7A, RPS4X, ACTBL2, PPP2R2B, RFC4, SLX4, RFC2, MYL6, DDX5, KRT78,
RPL15, PCBP2, CDK4, EPDR1, HNRNPAB, PSMA6, MDH2, PDXK, RANBP6, PFN2, RPL35A, TIAL1, HSPA6, RPS8, ATG4B, SNRPD1, RAB39A, RPL12, MAP1B, RPL10L, TIMM17B, NIPSNAP1, RPL11, CLIC1, HNRNPA3,
LMNA, MTHFD1, S100A9, TGM1, SNRNP70, WDR11, ATG7, RPL36, GYG1, MATR3, PGK1, PSMD6

Link: http://www.ncbi.nlm.nih.gov/gene/3850
